# resistance to chemicals: decreased (caffeine) (part 3 of 3)

Organism: Saccharomyces cerevisiae S288C
Source: Saccharomyces Genome Database phenotype annotations

Genes whose perturbation gives this phenotype, continued:
- SGV1: reduction of function, classical genetics PMID:12972617
- SHE4: null, systematic mutation set, strong sensitivity PMID:14661025; null, heterozygous diploid, systematic mutation set PMID:14718172; null, homozygous diploid, systematic mutation set, strong growth defect PMID:16729036; 1 more
- SHM2: null, homozygous diploid, systematic mutation set, moderate growth defect PMID:16729036; null, homozygous diploid, competitive growth PMID:16738548
- SHP1: null, systematic mutation set, moderate sensitivity PMID:14661025; null, homozygous diploid, systematic mutation set, strong growth defect PMID:16729036
- SIC1: null, systematic mutation set PMID:21179023; reduction of function, systematic mutation set PMID:34663920
- SIN3: null, systematic mutation set, weak sensitivity PMID:14661025
- SIR4: null, systematic mutation set PMID:21179023
- SIW14: null, classical genetics PMID:11967829; null, classical genetics PMID:12912987; null, systematic mutation set, moderate sensitivity PMID:14661025; 6 more
- SKG3 (Skg3p): null, heterozygous diploid, systematic mutation set PMID:14718172
- SKI6: unspecified, classical genetics, hypersensitive PMID:9335584
- SKO1: null, homozygous diploid PMID:20041210; null, systematic mutation set PMID:21179023
- SKT5: null, homozygous diploid, systematic mutation set, moderate growth defect PMID:16729036; null, homozygous diploid, competitive growth PMID:16738548
- SLA1: null, systematic mutation set, strong sensitivity PMID:14661025; null, homozygous diploid, systematic mutation set, strong growth defect PMID:16729036; null, systematic mutation set PMID:21179023; 1 more
- SLD2: null, heterozygous diploid, systematic mutation set PMID:14718172
- SLG1: null, classical genetics PMID:9613583; unspecified, classical genetics, hypersensitive PMID:9335584; null, homozygous diploid, systematic mutation set, moderate growth defect PMID:16729036; 1 more
- SLM1: null, homozygous diploid, systematic mutation set, strong growth defect PMID:16729036; null, homozygous diploid, competitive growth PMID:16738548; null, systematic mutation set PMID:21179023
- SLM4: null, homozygous diploid, systematic mutation set, strong growth defect PMID:16729036; null, homozygous diploid, competitive growth PMID:16738548; null, homozygous diploid, systematic mutation set PMID:24360837
- SLN1: unspecified, classical genetics, hypersensitive PMID:9335584
- SLT2: null, classical genetics, results in lysis in a large percentage of cells; suppressed by sorbitol (1 M); influenced by the SSD PMID:8662190; null, systematic mutation set, moderate sensitivity PMID:14661025; conditional, classical genetics, permissive temperature, sensitive at both low and high density; rescued by 1M sorbitol PMID:15020461; 7 more
- SLX8: null, systematic mutation set PMID:21179023
- SLX9 (Slx9p): null, systematic mutation set, moderate sensitivity PMID:14661025; null, systematic mutation set PMID:21179023
- SMI1 (Smi1p): null, classical genetics PMID:16362369; null, homozygous diploid, competitive growth PMID:16738548
- SMU2: null, systematic mutation set, weak sensitivity PMID:14661025
- SMY1: null, homozygous diploid, systematic mutation set, moderate growth defect PMID:16729036; null, homozygous diploid, competitive growth PMID:16738548
- SNC2: null, systematic mutation set PMID:21179023
- SND3: null, systematic mutation set PMID:21179023
- SNF1: null, homozygous diploid, systematic mutation set, moderate growth defect PMID:16729036; reduction of function, systematic mutation set PMID:34663920
- SNF3: unspecified, classical genetics, hypersensitive PMID:9335584; null, systematic mutation set PMID:21179023
- SNF5 (Snf5p): null, systematic mutation set, weak sensitivity PMID:14661025
- SNF7: null, systematic mutation set, moderate sensitivity PMID:14661025; null, homozygous diploid, systematic mutation set, strong growth defect PMID:16729036; null, homozygous diploid, competitive growth PMID:16738548; 1 more
- SNF8 (ESCRT-II subunit protein SNF8): null, systematic mutation set, moderate sensitivity PMID:14661025; null, homozygous diploid, systematic mutation set, strong growth defect PMID:16729036; null, homozygous diploid, competitive growth PMID:16738548
- SNT1: null, systematic mutation set PMID:21179023
- SNX4: null, systematic mutation set, weak sensitivity PMID:14661025
- SPA2: null, systematic mutation set PMID:21179023
- SPC2: null, systematic mutation set PMID:21179023
- SPC72: null, systematic mutation set, moderate sensitivity PMID:14661025
- SPO7: null, homozygous diploid, systematic mutation set, strong growth defect PMID:16729036; null, homozygous diploid, competitive growth PMID:16738548
- SPS18: null, heterozygous diploid, systematic mutation set PMID:14718172
- SPT4: null, systematic mutation set, weak sensitivity PMID:14661025
- SQS1 (Sqs1p): null, heterozygous diploid, systematic mutation set PMID:14718172
- SRB2: null, systematic mutation set, weak sensitivity PMID:14661025; null, systematic mutation set PMID:21179023
- SRB5: null, classical genetics PMID:12395202; null, classical genetics, elevated temperature (38°C) PMID:12395202; null, classical genetics, elevated temperature (38°C) | sorbitol (1 M) PMID:12395202
- SRF1: null, homozygous diploid, competitive growth PMID:16738548
- SRN2: null, systematic mutation set, moderate sensitivity PMID:14661025; null, homozygous diploid, competitive growth PMID:16738548; null, systematic mutation set PMID:21179023
- SRO7: null, systematic mutation set PMID:21179023
- SRO9: null, systematic mutation set PMID:21179023
- SSA1: reduction of function, classical genetics PMID:41390490
- SSD1: null, systematic mutation set, weak sensitivity PMID:14661025; null, homozygous diploid, systematic mutation set, strong growth defect PMID:16729036; null, homozygous diploid, competitive growth PMID:16738548; 1 more
- SSE1: null, heterozygous diploid, systematic mutation set PMID:14718172
- SSZ1: null, homozygous diploid, systematic mutation set, moderate growth defect PMID:16729036
- STB4: null, classical genetics PMID:11353088
- STB5: null, classical genetics PMID:11353088; null, systematic mutation set, strong sensitivity PMID:14661025; null, homozygous diploid, systematic mutation set, strong growth defect PMID:16729036; 1 more
- STE2: null, heterozygous diploid, systematic mutation set PMID:14718172
- STE20: null, homozygous diploid, competitive growth PMID:16738548; null, systematic mutation set PMID:21179023
- STP1: null, homozygous diploid PMID:20041210
- STP22: null, systematic mutation set, moderate sensitivity PMID:14661025; null, homozygous diploid, systematic mutation set, strong growth defect PMID:16729036; null, homozygous diploid, competitive growth PMID:16738548
- STT3: null, heterozygous diploid, systematic mutation set PMID:14718172
- SUM1: null, heterozygous diploid, systematic mutation set PMID:14718172
- SUP35: null, heterozygous diploid, systematic mutation set PMID:14718172
- SUP45: reduction of function, classical genetics PMID:20444877
- SUR1: null, homozygous diploid, systematic mutation set, moderate growth defect PMID:16729036
- SUR2: null, systematic mutation set PMID:21179023
- SWA2: null, classical genetics PMID:22851130
- SWC3 (Swc3p): null, homozygous diploid, systematic mutation set, moderate growth defect PMID:16729036; null, systematic mutation set PMID:21179023
- SWC5: null, systematic mutation set, weak sensitivity PMID:14661025; null, systematic mutation set PMID:21179023
- SWE1: null, systematic mutation set PMID:21179023
- SWF1: null, homozygous diploid, systematic mutation set, strong growth defect PMID:16729036
- SWI1: null, heterozygous diploid, systematic mutation set PMID:14718172
- SWI3: null, homozygous diploid, systematic mutation set, moderate growth defect PMID:16729036
- SWI4: reduction of function, systematic mutation set PMID:34663920
- SWI6: null, systematic mutation set, moderate sensitivity PMID:14661025; null, heterozygous diploid, systematic mutation set PMID:14718172; null, homozygous diploid, competitive growth PMID:16738548
- SWR1 (chromatin-remodeling protein SWR1): null, systematic mutation set PMID:21179023
- SYH1: null, heterozygous diploid, systematic mutation set PMID:14718172
- SYS1: null, systematic mutation set PMID:21179023
- TAF14: null, homozygous diploid, systematic mutation set, strong growth defect PMID:16729036
- TBF1: null, heterozygous diploid, systematic mutation set PMID:14718172
- TCO89: null, systematic mutation set, weak sensitivity PMID:14661025; null, heterozygous diploid, systematic mutation set PMID:14718172; null, homozygous diploid, systematic mutation set, moderate growth defect PMID:16729036; 6 more
- TEA1: null, homozygous diploid PMID:20041210
- TEF4: null, systematic mutation set PMID:21179023
- TFB3: conditional, classical genetics, permissive temperature (30°C) PMID:10681587
- THO2: null, homozygous diploid, systematic mutation set, strong growth defect PMID:16729036
- THP1 (Thp1p): null, systematic mutation set, weak sensitivity PMID:14661025
- THP2: null, systematic mutation set, moderate sensitivity PMID:14661025; null, systematic mutation set PMID:21179023
- THR1 (homoserine kinase): null, systematic mutation set, weak sensitivity PMID:14661025
- THR4: null, classical genetics, sensitive at both low and high density; rescued by 1M sorbitol PMID:15020461
- TIF11: null, heterozygous diploid, systematic mutation set PMID:14718172
- TIF3: null, systematic mutation set, strong sensitivity PMID:14661025
- TIM18: null, systematic mutation set, moderate sensitivity PMID:14661025; null, homozygous diploid, systematic mutation set, moderate growth defect PMID:16729036; null, homozygous diploid, competitive growth PMID:16738548
- TLG2: null, large-scale survey PMID:10407277; null, classical genetics, sensitivity rescued by addition of sorbitol PMID:18628907; null, systematic mutation set PMID:21179023
- TOF2: null, systematic mutation set PMID:21179023
- TOM1: null, systematic mutation set, moderate sensitivity PMID:14661025; null, homozygous diploid, competitive growth PMID:16738548
- TOM7: null, homozygous diploid, competitive growth PMID:16738548
- TOP2: conditional, classical genetics, permissive temperature (30°C) PMID:16364307
- TOR1: null, systematic mutation set, weak sensitivity PMID:14661025; null, heterozygous diploid, systematic mutation set PMID:14718172; null, homozygous diploid, systematic mutation set, strong growth defect PMID:16729036; 6 more
- TOR2: null, heterozygous diploid PMID:16923813; reduction of function, classical genetics, increased sensitivity to caffeine relative to wt, and greater sensitivity than a tor1 null mutant PMID:38415789
- TPD3: null, classical genetics PMID:20043226
- TPP1: null, heterozygous diploid, systematic mutation set PMID:14718172
- TRA1: null, classical genetics, permissive temperature (30°C), severe growth defect relative to wild type PMID:29626083
- TRE1: null, heterozygous diploid, systematic mutation set PMID:14718172
- TRF5: null, systematic mutation set PMID:21179023
- TRM5: null, heterozygous diploid, systematic mutation set PMID:14718172
- TRR1: null, heterozygous diploid, systematic mutation set PMID:14718172; null, classical genetics PMID:30405153
- TRS20: null, heterozygous diploid, systematic mutation set PMID:14718172
- TRS85: null, systematic mutation set PMID:21179023
- TSC11: conditional, classical genetics, permissive temperature (27°C) PMID:15809876
- TSR2: null, homozygous diploid, systematic mutation set, moderate growth defect PMID:16729036
- TSR3: null, systematic mutation set PMID:21179023
- TTI2: repressible, classical genetics PMID:27172216
- TUB3: null, homozygous diploid, systematic mutation set, moderate growth defect PMID:16729036
- TVS1: null, homozygous diploid, systematic mutation set, moderate growth defect PMID:16729036; null, homozygous diploid, competitive growth PMID:16738548; null, systematic mutation set PMID:21179023
- UAF30: null, systematic mutation set, weak sensitivity PMID:14661025
- UBA1 (E1 ubiquitin-activating protein UBA1): reduction of function, classical genetics PMID:30054382
- UBA4: null, systematic mutation set PMID:21179023
- UBC1: null, heterozygous diploid, systematic mutation set PMID:14718172
- UBC13 (E2 ubiquitin-conjugating protein UBC13): null, systematic mutation set PMID:21179023
- UBC8: null, systematic mutation set PMID:21179023
- UBI4: null, systematic mutation set PMID:21179023
- UBP2: null, systematic mutation set PMID:21179023
- UBP3 (mRNA-binding ubiquitin-specific protease UBP3): null, systematic mutation set, moderate sensitivity PMID:14661025; null, homozygous diploid, systematic mutation set, strong growth defect PMID:16729036; null, homozygous diploid, competitive growth PMID:16738548; 1 more
- UBP6: null, systematic mutation set, weak sensitivity PMID:14661025; null, homozygous diploid, systematic mutation set, strong growth defect PMID:16729036; null, homozygous diploid, competitive growth PMID:16738548; 1 more
- UBX2 (Ubx2p): null, systematic mutation set PMID:21179023
- UGP1: repressible, classical genetics PMID:9252577
- UME1: null, systematic mutation set PMID:21179023
- UME6: null, heterozygous diploid, systematic mutation set PMID:14718172; null, homozygous diploid, systematic mutation set, strong growth defect PMID:16729036
- UMP1: null, systematic mutation set, weak sensitivity PMID:14661025; null, homozygous diploid, systematic mutation set, strong growth defect PMID:16729036
- UPC2 (Upc2p): null, heterozygous diploid, systematic mutation set PMID:14718172
- URA2: null, heterozygous diploid, systematic mutation set PMID:14718172
- URC2: null, classical genetics PMID:11353088
- URE2: null, systematic mutation set, weak sensitivity PMID:14661025; null, homozygous diploid, systematic mutation set, moderate growth defect PMID:16729036
- VAC14: null, systematic mutation set, moderate sensitivity PMID:14661025
- VAC17 (Vac17p): null, homozygous diploid, competitive growth PMID:16738548; null, classical genetics PMID:16824055; null, homozygous diploid, systematic mutation set PMID:24360837
- VAC7: null, large-scale survey PMID:10407277
- VAC8: null, systematic mutation set, strong sensitivity PMID:14661025; null, homozygous diploid, systematic mutation set, strong growth defect PMID:16729036; null, homozygous diploid, competitive growth PMID:16738548; 3 more
- VAM3: null, systematic mutation set, moderate sensitivity PMID:14661025; null, classical genetics PMID:15254266; null, homozygous diploid, competitive growth PMID:16738548; 1 more
- VAM6: null, systematic mutation set, moderate sensitivity PMID:14661025; null, homozygous diploid, systematic mutation set, strong growth defect PMID:16729036; null, homozygous diploid, competitive growth PMID:16738548
- VAM7: null, systematic mutation set, strong sensitivity PMID:14661025; null, homozygous diploid, systematic mutation set, strong growth defect PMID:16729036; null, homozygous diploid, competitive growth PMID:16738548
- VAN1: null, homozygous diploid, systematic mutation set, strong growth defect PMID:16729036
- VMA1: null, homozygous diploid, systematic mutation set, moderate growth defect PMID:16729036
- VMA10: null, homozygous diploid, systematic mutation set, moderate growth defect PMID:16729036
- VMA11: null, homozygous diploid, systematic mutation set, strong growth defect PMID:16729036
- VMA13: null, homozygous diploid, systematic mutation set, moderate growth defect PMID:16729036
- VMA2 (H(+)-transporting V1 sector ATPase subunit B): null, homozygous diploid, systematic mutation set, moderate growth defect PMID:16729036; reduction of function, systematic mutation set PMID:34663920
- VMA21: null, systematic mutation set, weak sensitivity PMID:14661025; null, homozygous diploid, systematic mutation set, moderate growth defect PMID:16729036
- VMA22: null, homozygous diploid, systematic mutation set, moderate growth defect PMID:16729036
- VMA3: null, homozygous diploid, systematic mutation set, moderate growth defect PMID:16729036
- VMA4: null, systematic mutation set, weak sensitivity PMID:14661025
- VMA6: null, homozygous diploid, systematic mutation set, moderate growth defect PMID:16729036
- VMS1: null, homozygous diploid, systematic mutation set, moderate growth defect PMID:16729036
- VPH2: null, systematic mutation set, moderate sensitivity PMID:14661025; null, homozygous diploid, systematic mutation set, moderate growth defect PMID:16729036
- VPS1: null, systematic mutation set, moderate sensitivity PMID:14661025
- VPS13: null, systematic mutation set PMID:21179023
- VPS15 (ubiquitin-binding serine/threonine protein kinase VPS15): null, systematic mutation set, strong sensitivity PMID:14661025
- VPS16: null, systematic mutation set, strong sensitivity PMID:14661025; null, homozygous diploid, systematic mutation set, strong growth defect PMID:16729036
- VPS17: null, systematic mutation set, weak sensitivity PMID:14661025
- VPS20: null, homozygous diploid, systematic mutation set, strong growth defect PMID:16729036; null, classical genetics PMID:18806212
- VPS21: null, homozygous diploid, competitive growth PMID:16738548
- VPS24: null, systematic mutation set, moderate sensitivity PMID:14661025; null, classical genetics PMID:18806212
- VPS25: null, systematic mutation set, moderate sensitivity PMID:14661025; null, homozygous diploid, systematic mutation set, strong growth defect PMID:16729036; null, homozygous diploid, competitive growth PMID:16738548
- VPS27 (ESCRT-0 subunit protein VPS27): null, systematic mutation set, weak sensitivity PMID:14661025; null, homozygous diploid, systematic mutation set, moderate growth defect PMID:16729036; null, systematic mutation set PMID:21179023
- VPS28: null, systematic mutation set, moderate sensitivity PMID:14661025; null, homozygous diploid, systematic mutation set, strong growth defect PMID:16729036; null, homozygous diploid, competitive growth PMID:16738548
- VPS29: null, systematic mutation set, moderate sensitivity PMID:14661025; null, homozygous diploid, competitive growth PMID:16738548
- VPS3: null, systematic mutation set, moderate sensitivity PMID:14661025
- VPS30: null, homozygous diploid, competitive growth PMID:16738548; null, systematic mutation set PMID:21179023
- VPS33: null, classical genetics PMID:15254266
- VPS34 (phosphatidylinositol 3-kinase VPS34): null, classical genetics PMID:20043226
- VPS35: null, systematic mutation set, moderate sensitivity PMID:14661025; null, homozygous diploid, systematic mutation set, moderate growth defect PMID:16729036; null, homozygous diploid, competitive growth PMID:16738548
- VPS36: null, systematic mutation set, moderate sensitivity PMID:14661025; null, homozygous diploid, systematic mutation set, strong growth defect PMID:16729036; null, homozygous diploid, competitive growth PMID:16738548
- VPS38: null, homozygous diploid, competitive growth PMID:16738548
- VPS4: null, systematic mutation set, weak sensitivity PMID:14661025; null, homozygous diploid, systematic mutation set, moderate growth defect PMID:16729036
- VPS41: null, systematic mutation set, moderate sensitivity PMID:14661025; null, homozygous diploid, systematic mutation set, strong growth defect PMID:16729036; null, homozygous diploid, competitive growth PMID:16738548
- VPS45: null, homozygous diploid, systematic mutation set, strong growth defect PMID:16729036; null, classical genetics PMID:20043226
- VPS5: null, systematic mutation set, moderate sensitivity PMID:14661025
- VPS51: null, systematic mutation set, moderate sensitivity PMID:14661025; null, homozygous diploid, systematic mutation set, strong growth defect PMID:16729036
- VPS52: null, systematic mutation set, moderate sensitivity PMID:14661025; null, homozygous diploid, systematic mutation set, moderate growth defect PMID:16729036; null, homozygous diploid, competitive growth PMID:16738548; 1 more
- VPS53: null, systematic mutation set PMID:21179023
- VPS54: null, homozygous diploid, systematic mutation set, moderate growth defect PMID:16729036; null, classical genetics PMID:20043226
- VPS63: null, homozygous diploid, systematic mutation set, moderate growth defect PMID:16729036
- VPS74: reduction of function, systematic mutation set PMID:34663920
- VPS75: null, homozygous diploid, systematic mutation set, moderate growth defect PMID:16729036
- VPS8: null, systematic mutation set, weak sensitivity PMID:14661025; null, homozygous diploid, competitive growth PMID:16738548; null, systematic mutation set PMID:21179023
- VPS9: null, homozygous diploid, competitive growth PMID:16738548; null, systematic mutation set PMID:21179023
- VRP1: null, systematic mutation set, moderate sensitivity PMID:14661025; null, classical genetics PMID:15254266; null, homozygous diploid, systematic mutation set, strong growth defect PMID:16729036; 1 more
- VVS1: null, heterozygous diploid, systematic mutation set PMID:14718172
- WHI2: null, classical genetics, sensitive at low but not high density; rescued by 1M sorbitol; strain dependent with W303a being sen PMID:15020461
- WHI3: null, systematic mutation set, weak sensitivity PMID:14661025; null, homozygous diploid, systematic mutation set, moderate growth defect PMID:16729036; null, homozygous diploid, competitive growth PMID:16738548
- WHI4: null, systematic mutation set PMID:21179023
- WHI5: null, systematic mutation set PMID:21179023
- XRN1: null, systematic mutation set PMID:21179023
- YAF9: null, homozygous diploid, systematic mutation set, moderate growth defect PMID:16729036
- YAP3: null, homozygous diploid, competitive growth PMID:16738548; null, homozygous diploid PMID:20041210
- YBL062W: null, homozygous diploid, competitive growth PMID:16738548
- YBL094C: null, systematic mutation set, weak sensitivity PMID:14661025
- YCK3: null, homozygous diploid, competitive growth PMID:16738548
- YCL001W-A: null, homozygous diploid, systematic mutation set, moderate growth defect PMID:16729036; null, homozygous diploid, competitive growth PMID:16738548
- YCL007C: null, systematic mutation set, moderate sensitivity PMID:14661025; null, homozygous diploid, systematic mutation set, moderate growth defect PMID:16729036
- YCL074W: null, systematic mutation set, weak sensitivity PMID:14661025
- YCR087C-A: null, homozygous diploid, competitive growth PMID:16738548
- YCR087W: null, homozygous diploid, competitive growth PMID:16738548
- YDJ1 (type I HSP40 co-chaperone YDJ1): null, systematic mutation set, moderate sensitivity PMID:14661025; null, classical genetics PMID:22851130; null, classical genetics, increased sensitivity to a 2 hour treatment with caffeine PMID:39652584; 1 more
- YDL041W: null, homozygous diploid, systematic mutation set, strong growth defect PMID:16729036; null, homozygous diploid, competitive growth PMID:16738548
- YDL118W: null, homozygous diploid, systematic mutation set, moderate growth defect PMID:16729036
- YDR149C: null, homozygous diploid, systematic mutation set, moderate growth defect PMID:16729036
- YDR417C: null, homozygous diploid, systematic mutation set, moderate growth defect PMID:16729036
- YEL067C (uncharacterized protein): null, heterozygous diploid, systematic mutation set PMID:14718172
- YGL072C: null, systematic mutation set, weak sensitivity PMID:14661025
- YGL081W: null, systematic mutation set PMID:21179023
- YGR054W: null, systematic mutation set PMID:21179023
- YGR176W: null, heterozygous diploid, systematic mutation set PMID:14718172
- YHP1: null, systematic mutation set PMID:21179023
- YHR112C: null, heterozygous diploid, systematic mutation set PMID:14718172
- YJL022W: null, systematic mutation set, weak sensitivity PMID:14661025
- YKE2: null, homozygous diploid, competitive growth PMID:16738548
- YKL118W: null, homozygous diploid, systematic mutation set, moderate growth defect PMID:16729036
- YKL222C: null, classical genetics PMID:11353088
- YLR278C: null, classical genetics PMID:11353088
- YLR358C: null, systematic mutation set, weak sensitivity PMID:14661025
- YLR434C: null, systematic mutation set, weak sensitivity PMID:14661025
- YMD8: null, systematic mutation set PMID:21179023
- YML012C-A: null, systematic mutation set, moderate sensitivity PMID:14661025; null, homozygous diploid, systematic mutation set, strong growth defect PMID:16729036
- YML094C-A: null, systematic mutation set, weak sensitivity PMID:14661025; null, homozygous diploid, competitive growth PMID:16738548
- YML119W: null, systematic mutation set PMID:21179023
- YML122C: null, homozygous diploid, systematic mutation set, moderate growth defect PMID:16729036
- YMR031W-A: null, homozygous diploid, competitive growth PMID:16738548
- YNL296W: null, homozygous diploid, systematic mutation set, strong growth defect PMID:16729036
- YNL324W: null, homozygous diploid, systematic mutation set, moderate growth defect PMID:16729036
- YOL036W: null, classical genetics, sensitivity rescued by addition of sorbitol PMID:18628907
- YOR024W: null, heterozygous diploid, systematic mutation set PMID:14718172
- YOR331C: null, homozygous diploid, systematic mutation set, strong growth defect PMID:16729036
- YPK1: null, systematic mutation set, strong sensitivity PMID:14661025; null, classical genetics PMID:15470109; null, homozygous diploid, competitive growth PMID:16738548; 1 more
- YPL039W: null, heterozygous diploid, systematic mutation set PMID:14718172
- YPL261C: null, heterozygous diploid, systematic mutation set PMID:14718172
- YPQ1: null, classical genetics, sensitivity rescued by addition of sorbitol PMID:18628907
- YPS1: null, classical genetics, elevated temperature (37°C) PMID:16087741
- YPT31: null, homozygous diploid, competitive growth PMID:16738548
- YPT6 (Rab family GTPase YPT6): null, homozygous diploid, systematic mutation set, moderate growth defect PMID:16729036
- YPT7: null, classical genetics PMID:11069774; null, systematic mutation set, moderate sensitivity PMID:14661025; null, classical genetics PMID:15254266; 2 more
- YSH1: null, heterozygous diploid, systematic mutation set PMID:14718172
- YTA7: null, systematic mutation set PMID:21179023
- ZAP1 (Zap1p): null, homozygous diploid, systematic mutation set, moderate growth defect PMID:16729036; null, classical genetics, sensitivity rescued by addition of sorbitol PMID:18628907
- ZDS1: null, classical genetics, sensitive at both low and high density; not rescued by 1M sorbitol PMID:15020461
- ZUO1: null, systematic mutation set, strong sensitivity PMID:14661025; null, classical genetics PMID:22851130

Parent terms: is a resistance to chemicals: decreased
